Gene set: Alcoholic Intoxication, Chronic
Species: Homo sapiens
Database: Enrichr library DisGeNET
Set type: genes associated with a disease
Resource: https://www.disgenet.org

Genes (423):
PHF3 FTO PPARG CDH18 SLC46A1 GABRA1 CFP GRM7 ARC CHRNA5 RNU1-4 CNTN4 MBP NKAIN1 ADH1C HNMT C1D GGH DST CAMK4 KLF11 GEMIN4 OR2AG1 HTR1B RASGRF2
MPDZ ARSA CRH SRD5A2 TDO2 NRXN1 GABRG3 PLGRKT DTNBP1 LEP NMUR2 GABRG2 GRIN2A MMP2 ANKRD7 PHLDA2 GNB3 SNRNP70 HOMER1 GABRG1 GALR1 LILRA1 SLC6A4 GSTM1 CTNNA2
EDNRB SAGE1 FYN SIGMAR1 SHBG LYZ ELK3 IL1B AHSA1 NPY SERINC2 GYPA PARP9 SAT1 GYPE CHRM2 CHM CHRNB4 ADH6 SLC29A1 GGTLC4P TACR1 TH IL1R1 FOLR1
LHB TP53 NGF POLDIP2 TESK2 TFF3 HAMP NSG1 CRHR1 ABO RNF19A CREB1 DBI NEUROD2 TAGLN3 PPARGC1A COMT PRSS21 NPY5R CCKAR MBNL2 DDX53 GABRB1 TAC1 ZNF699
PIK3CA GSTT1 CNTNAP2 NTSR1 CDH9 DUSP8 TBX19 DRD3 AGO1 STON2 APRT TAS2R16 ADH4 SLCO3A1 FN1 GHSR RFC1 GLP1R ANKK1 SLC6A3 XRCC5 MOBP IMPA1 CSRNP3 CDH5
CNTN6 RFX4 GGT1 GAD1 KCNK3 OSBPL5 ALLC NTRK2 TAS2R38 TRPC4AP TPH2 NFKB1 EXT1 ADRA2A CDH10 DRD2 VWF CHRNA4 SMARCA1 ADH5 HGS SLC6A9 GHS OXT DKK2
SLC6A6 ZCCHC14 TACR3 ALDH1B1 PHEX TFAP2B IL1A ECHS1 NPY2R CNR2 ADCY5 HTR3B CFTR UTP20 GLUL IPO11 THSD7B GRK5 PNPLA3 PITX2 SDHAF3 NAT1 NF1 KCNN3 NOS3
GRM5 CCSER1 GAL GAD2 SPG21 TPH1 AGT XRCC4 ELAVL2 ADH7 KPNA3 ARFGEF2 ALK HTR3A RETN CDH13 EGF EPHA8 NKAIN2 GH1 TKT GRIK1 GOLM2 PPP1R1B KANK1
NCAM1 GABRA5 PER1 NTS GABRR2 GABRB3 OPRL1 NCOA6 CYP2A6 PER3 GGTLC5P AKR1A1 SLC18A2 ARL15 CRHBP NLGN4X PRL ASTN1 TLR4 EP300 KCNJ6 ABAT CCK TRH PLCL2
OPRK1 STK40 HLA-B SEMA6A PIK3CG GAPDH SEMA5A SEMA3A CCKBR GSR RGS4 GABRA2 MMP9 NRXN3 KIAA0040 GAP43 BAG3 LINC02268 CDH15 SGCE ADH1A SLC1A3 CYP2A13 ARHGEF7 LMO3
PIK3CD DBH OPRM1 AR NQO2 CARS1 THEMIS ATN1 OPN4 GABRA6 MARK1 CDH8 LHPP HTR2C SETD5 PNOC LOX IL10 GRIK3 ALDH3B2 SNCA RHOG ADCY7 DSCAML1 FLNA
TYR MAOB MIR382 HTR1E ALDH1A1 SLC1A2 HDAC2 IL1RN BDNF REN FGFR4 GSS HRAS HMGB1 PIK3CB CDH12 CYP2E1 TNF DRD1 ANAPC1 TF SRSF5 GRM1 GALR3 GRIN2B
LRP8 FSHB AGER NR4A2 GRIN1 PDYN APOE SGIP1 HARS1 GRM3 MAP2K7 PTK2B EBPL RACK1 CNIH3 TAT PDE10A PPARA PECR ADAMTSL1 MOG HERPUD1 FABP2 CAMK2A HTR7
CLOCK GRIN2C PCDH12 IL6 DPYSL2 IL17A NAP1L4 AP2B1 EGFR ACE HTR1A SLC6A5 MAOA DRD4 CYTL1 CRK PKNOX2 GATA4 DHRS9 MTHFR CHRNA3 BHMT ADH1B OPRD1 GGT2P
NPY1R ST18 MAPK14 FKBP5 CDK20 FSTL5 SNORA54 SLC67A1 CARTPT TIPARP NPSR1 RCBTB1 PCDH10 EPHX1 GABRB2 LINC02210-CRHR1 AGO2 POMC AKR1C3 FAM162A PPARD PRKG2 ADCY1 CALCA UBAP2
GYPB CAT CYP2B6 AIMP2 GFAP HLA-DRA CHRNB3 CD40 MGLL LINC02694 NRDC GLI2 GRAP2 GPHN GRM8 HSD11B2 SLC6A1 ALDH2 ASCC1 NOS1 HTT GGTLC3 CXCL8 CDH11 BRAP
PENK MAPK1 CNR1 GALR2 HEY2 HTR2A AOX3P-AOX2P TTC12 GRM2 CPNE5 GABBR1 AKR1C4 PIK3R1 SLC6A2 IGSF22 SRD5A1 SLC17A5 NPS NLN PDE4B GABRR1 AVP PTP4A1
